GO term: GTPase activator activity
Species: Saccharomyces cerevisiae S288C
Database: Gene Ontology annotations
Description: Binds to and increases the activity of a GTPase, an enzyme that catalyzes the hydrolysis of GTP.
Identifier: GO:0005096
Synonyms: GAP activity
Parent terms: is a enzyme activator activity; is a GTPase regulator activity
Aspect: molecular function
Evidence codes: IBA biological aspect of ancestor; IDA direct assay; IEA electronic annotation; IGI genetic interaction; IMP mutant phenotype; ISA sequence alignment; ISS sequence or structural similarity

Genes annotated directly (42):
- AGE1 (GTPase-activating protein AGE1): enables, IDA PMID:12627398; IEA; IBA
- AGE2 (GTPase-activating protein AGE2): enables, IDA PMID:12627398; IEA; IBA
- BAG7 (GTPase-activating protein BAG7): enables, IDA (has input RHO1) PMID:11591390; IDA (has input RHO1) PMID:12207708; IBA
- BEM2 (GTPase-activating protein BEM2): enables, IDA (has input CDC42) PMID:12145202; IMP (has input CDC42) PMID:12145202; IDA (has input RHO1) PMID:7962098; IBA; 1 more
- BEM3 (GTPase-activating protein BEM3): enables, IDA (has input CDC42) PMID:12455995; IDA (has input CDC42) PMID:7498791; IGI with CDC42 PMID:7498791; IGI with RGA1 PMID:7498791; 4 more
- BFA1 (Bfa1p): contributes to, IDA (has input TEM1) PMID:12048186; IDA (has input TEM1) PMID:16682821; IDA (has input TEM1) PMID:18667533; IBA | enables, IEA
- BUB2 (Bub2p): contributes to, IDA (has input TEM1) PMID:12048186; IDA (has input TEM1) PMID:18667533; IDA (has input TEM1) PMID:25658911; IMP (has input TEM1) PMID:25658911
- BUD2 (GTPase-activating protein BUD2): enables, IDA (has input BUD2) PMID:8371782; IBA
- CIN1 (Cin1p): enables, IEA; IBA
- CIN2 (GTPase-activating protein CIN2): enables, IDA PMID:18376416
- GCS1 (GTPase-activating protein GCS1): enables, IDA PMID:15975906; IDA PMID:8816753; IEA
- GLO3 (ADP-ribosylation factor GTPase-activating protein): enables, IDA PMID:9927415; IEA
- GTS1 (Gts1p): enables, IMP PMID:18208507; IEA; IBA; ISS PMID:17449140
- GYP1 (GTPase-activating protein GYP1): enables, IDA PMID:10508155; IMP PMID:10508155; IBA
- GYP5 (GTPase-activating protein GYP5): enables, IMP PMID:12189143; IMP PMID:15802519; IBA; ISS PMID:12189143
- GYP6 (GTPase-activating protein GYP6): enables, IDA PMID:8441469
- GYP7 (GTPase-activating protein GYP7): enables, IDA (occurs in late endosome; has input YPT7) PMID:38536036; IBA
- GYP8 (GTPase-activating protein GYP8): enables, IDA (has input YPT1) PMID:12189143; IEA; IBA
- IML1 (GTPase-activating protein IML1): enables, IDA (has input GTR1) PMID:23716719; IMP (has input GTR1) PMID:23716719; IEA
- IRA1 (GTPase-activating protein IRA1): enables, IMP PMID:2178777; IBA; IEA
- IRA2 (Ras GTPase activating protein IRA2): enables, IMP PMID:2178777; IDA PMID:7577970; IBA; IEA
- LRG1 (GTPase-activating protein LRG1): enables, IDA (has input RHO1) PMID:15514049
- LST4 (Lst4p): contributes to, IDA (has input GTR2) PMID:26387955
- LST7 (Lst7p): contributes to, IDA (has input GTR2) PMID:26387955; IBA | enables, IEA
- MDR1 (GTPase-activating protein MDR1): enables, IDA PMID:10559187; IBA
- MSB3 (Rab GTPase-activating protein MSB3): enables, IDA PMID:10559187; IDA PMID:22593206; IMP PMID:22593206; IBA; 1 more
- MSB4 (Rab GTPase-activating protein MSB4): enables, IDA PMID:10937877; IBA; IEA
- NEL1 (GTPase-activating protein NEL1): enables, IDA (has input SAR1) PMID:24947508; IBA
- NPR2 (nitrogen permease regulating protein NPR2): contributes to, IBA
- RGA1 (GTPase-activating protein RGA1): enables, IDA (has input CDC42) PMID:12455995; IDA PMID:17981141; IDA (has input CDC42) PMID:18166650; IDA (has input CDC42) PMID:7498791; 4 more
- RGA2 (GTPase-activating protein RGA2): enables, IDA (has input CDC42) PMID:12455995; IGI with CDC24 PMID:12455995; IGI with CDC42 PMID:12455995; IDA PMID:17981141; 3 more
- RGD1 (GTPase-activating protein RGD1): enables, IDA PMID:10526184; IGI with RHO3 PMID:10526184; IBA; IEA
- RGD2 (GTPase-activating protein RGD2): enables, IDA PMID:11591390; IBA
- RGD3 (Rgd3p): enables, IDA (part of positive regulation of GTPase activity; occurs in plasma membrane; has input RHO3) PMID:32941095; IBA; IEA
- RGS2 (GTPase-activating protein RGS2): enables, IDA PMID:10523302; IBA
- RNA1 (GTPase-activating protein RNA1): enables, IDA (has input GSP1) PMID:7657689; IMP (has input GSP1) PMID:7657689; IDA (has input GSP1) PMID:7744835; IDA (has input GSP1) PMID:9305944; 2 more
- SAC7 (GTPase-activating protein SAC7): enables, IDA (has input RHO1) PMID:9038344; IBA
- SEC23 (GTPase-activating protein SEC23): enables, IDA PMID:17981133; IDA PMID:8451644; IBA
- SED4 (GTPase-activating protein SED4): enables, IDA (has input SAR1) PMID:21291503
- SPS18 (Sps18p): enables, IEA; IBA
- SST2 (GTPase-activating protein SST2): enables, IDA PMID:9537998; IBA
- TIF5 (translation initiation factor eIF5): enables, IDA (has input eukaryotic translation initiation factor 2 complex) PMID:9308967; IMP (has input eukaryotic translation initiation factor 2 complex) PMID:9308967

Genes annotated directly: enables, IBA (5):
- ECM25 (Ecm25p)
- GYL1 (Gyl1p)
- IQG1 (Iqg1p)
- SRO7 (Rab GTPase-binding protein SRO7)
- SRO77 (putative Rab GTPase-binding protein SRO77)

Complexes and other annotated entities (1):
- GTPase-activating BFA1-BUB2 complex: enables, IDA PMID:16449187
